Organism: Homo sapiens
Source: Human Phenotype Ontology gene annotations
Further genes annotated only to more specific terms: 481

Genes with this phenotype in their diseases (36):
- F8 (coagulation factor VIII): Severe hemophilia A (ORPHA:169802, occasional)
- SLC35A2 (solute carrier family 35 member A2): SLC35A2-CDG (ORPHA:356961, occasional)
- ELFN1 (extracellular leucine rich repeat and fibronectin type III domain containing 1): Dursun-Ozgul neurodevelopmental syndrome (OMIM:621344, 1/1)
- HEXB (hexosaminidase subunit beta): Sandhoff disease, juvenile form (ORPHA:309162, occasional)
- MED11 (mediator complex subunit 11): neurodegeneration with developmental delay, early respiratory failure, myoclonic seizures, and brain abnormalities (OMIM:620327, 4/4)
- SULT2B1 (sulfotransferase family 2B member 1): Lamellar ichthyosis (ORPHA:313, frequent)
- SLC39A14 (solute carrier family 39 member 14): hypermanganesemia with dystonia 2 (OMIM:617013, 3/9)
- MECR (mitochondrial trans-2-enoyl-CoA reductase): dystonia, childhood-onset, with optic atrophy and basal ganglia abnormalities (OMIM:617282, 1/7)
- CYP4F22 (cytochrome P450 family 4 subfamily F member 22): Lamellar ichthyosis (ORPHA:313, frequent)
- ABCA12 (ATP binding cassette subfamily A member 12): Lamellar ichthyosis (ORPHA:313, frequent)
- ARX (aristaless related homeobox): corpus callosum agenesis-abnormal genitalia syndrome (OMIM:300004)
- CNTNAP1 (contactin associated protein 1): congenital hypomyelinating neuropathy 3 (OMIM:618186)
- PIGA (phosphatidylinositol glycan anchor biosynthesis class A): multiple congenital anomalies-hypotonia-seizures syndrome 2 (OMIM:300868, 1/1)
- TGM1 (transglutaminase 1): Lamellar ichthyosis (ORPHA:313, frequent)
- ALOXE3 (arachidonate epidermal lipoxygenase 3): Lamellar ichthyosis (ORPHA:313, frequent)
- ZMPSTE24 (zinc metallopeptidase STE24): restrictive dermopathy 1 (OMIM:275210, 1/1)
- SCN4A (sodium voltage-gated channel alpha subunit 4): congenital myopathy 22B (OMIM:620369, 3/10)
- NGLY1 (N-glycanase 1): Alacrimia-choreoathetosis-liver dysfunction syndrome (ORPHA:404454, occasional)
- LIPN (lipase family member N): Lamellar ichthyosis (ORPHA:313, frequent)
- CAMLG (calcium modulating ligand): congenital disorder of glycosylation, type IIz (OMIM:620201, 1/1)
- COL17A1 (collagen type XVII alpha 1 chain): Localized junctional epidermolysis bullosa (ORPHA:251393, very rare)
- SDR9C7 (short chain dehydrogenase/reductase family 9C member 7): Lamellar ichthyosis (ORPHA:313, frequent)
- RBM28 (RNA binding motif protein 28): ANE syndrome (OMIM:612079, 4/5)
- SNUPN (snurportin 1): muscular dystrophy, limb-girdle, autosomal recessive 29 (OMIM:620793, 14/18)
- PSAT1 (phosphoserine aminotransferase 1): Phosphoserine aminotransferase deficiency, infantile/juvenile form (ORPHA:284417, occasional)
- ERLIN2 (ER lipid raft associated 2): Recessive intellectual disability-motor dysfunction-multiple joint contractures syndrome (ORPHA:280384, very frequent)
- ALS2 (alsin Rho guanine nucleotide exchange factor ALS2): amyotrophic lateral sclerosis type 2, juvenile (OMIM:205100, 2/3)
- TPM3 (tropomyosin 3): congenital myopathy 4A, autosomal dominant (OMIM:255310)
- ALOX12B (arachidonate 12-lipoxygenase, 12R type): Lamellar ichthyosis (ORPHA:313, frequent)
- TRPV4 (transient receptor potential cation channel subfamily V member 4): Spondylometaphyseal dysplasia, Kozlowski type (ORPHA:93314, occasional)
- NIPAL4 (NIPA like domain containing 4): Lamellar ichthyosis (ORPHA:313, frequent)
- ASPRV1 (aspartic peptidase retroviral like 1): Lamellar ichthyosis (ORPHA:313, frequent)
- SEPSECS (Sep (O-phosphoserine) tRNA:Sec (selenocysteine) tRNA synthase): pontocerebellar hypoplasia type 2D (OMIM:613811)
- OTUD6B (OTU deubiquitinase 6B): Early-onset seizures-distal limb anomalies-facial dysmorphism-global developmental delay syndrome (ORPHA:505237, frequent)
- GRIN1 (glutamate ionotropic receptor NMDA type subunit 1): developmental and epileptic encephalopathy 101 (OMIM:619814, 1/1)
- ITGB4 (integrin subunit beta 4): Localized junctional epidermolysis bullosa (ORPHA:251393, very rare)

Phenotype: Limb joint contracture
A contracture (chronic loss of joint motion due to structural changes in muscle, tendons, ligaments, or skin) that prevent normal movement of one or more joints of the limbs.
Identifier: HP:0003121
Synonyms: Limb contractures
Parent terms: is a Joint contracture
Child terms with annotated genes: Lower-limb joint contracture (252); Upper-limb joint contracture (385)
